Organism: Homo sapiens
Source: Probes & Drugs

Targets (6):
- KMT2A (lysine methyltransferase 2A): biochemical pActivity 4.65
- LMNA (lamin A/C): biochemical pActivity 4.65
- MAPT (microtubule associated protein tau): biochemical pActivity 4.78
- MEN1 (menin 1): biochemical pActivity 4.65
- RGS12 (regulator of G protein signaling 12): biochemical pActivity 4.85
- RORC (RAR related orphan receptor C): biochemical pActivity 4.95

Compound: PD227865
